RIP-mediated NFkB activation via ZBP1
Homo sapiens, Harmonizome dataset Reactome Pathways 2014

Link: http://www.reactome.org/PathwayBrowser/#/R-HSA-1810476
Set type: pathway

Genes (21):
- S100B (S100 calcium binding protein B)
- APP (amyloid beta precursor protein)
- DHX9 (DExH-box helicase 9)
- TICAM1 (TIR domain containing adaptor molecule 1)
- SAA1 (serum amyloid A1)
- IKBKB (inhibitor of nuclear factor kappa B kinase subunit beta)
- RELA (RELA proto-oncogene, NF-kB subunit)
- NFKBIA (NFKB inhibitor alpha)
- NFKB2 (nuclear factor kappa B subunit 2)
- NFKBIB (NFKB inhibitor beta)
- MYD88 (MYD88 innate immune signal transduction adaptor)
- RIPK1 (receptor interacting serine/threonine kinase 1)
- ZBP1 (Z-DNA binding protein 1)
- TLR3 (toll like receptor 3)
- S100A12 (S100 calcium binding protein A12)
- RIPK3 (receptor interacting serine/threonine kinase 3)
- HMGB1 (high mobility group box 1)
- IKBKG (inhibitor of nuclear factor kappa B kinase regulatory subunit gamma)
- AGER (advanced glycosylation end-product specific receptor)
- NFKB1 (nuclear factor kappa B subunit 1)
- CHUK (component of inhibitor of nuclear factor kappa B kinase complex)
